microRNA set: Multiple sclerosis chronic progressive
Species: Mus musculus
Database: miEAA, MNDR precursor

microRNAs (79):
mmu-mir-99b, mmu-mir-449c, mmu-mir-29c, mmu-mir-155, mmu-mir-19a, mmu-mir-342, mmu-mir-221, mmu-mir-181a-1, mmu-mir-140, mmu-mir-29a, mmu-mir-23b, mmu-mir-326, mmu-mir-203, mmu-mir-20b, mmu-mir-126a, mmu-mir-200c, mmu-mir-195a, mmu-mir-18b, mmu-mir-20a, mmu-mir-376b, mmu-mir-222, mmu-mir-151, mmu-mir-328, mmu-mir-146a, mmu-mir-33,
mmu-mir-652, mmu-mir-101b, mmu-mir-340, mmu-mir-133b, mmu-mir-485, mmu-mir-338, mmu-mir-409, mmu-let-7d, mmu-mir-125a, mmu-let-7b, mmu-mir-25, mmu-mir-17, mmu-mir-301a, mmu-mir-141, mmu-mir-30e, mmu-mir-144, mmu-mir-30a, mmu-mir-23a, mmu-mir-27a, mmu-mir-489, mmu-mir-431, mmu-mir-22, mmu-mir-212, mmu-mir-15a, mmu-mir-31,
mmu-mir-181d, mmu-mir-134, mmu-mir-181c, mmu-mir-93, mmu-mir-381, mmu-mir-132, mmu-let-7g, mmu-mir-135b, mmu-let-7i, mmu-mir-106a, mmu-let-7e, mmu-mir-298, mmu-mir-666, mmu-mir-433, mmu-mir-455, mmu-mir-27b, mmu-mir-337, mmu-mir-488, mmu-mir-320, mmu-mir-18a, mmu-mir-106b, mmu-mir-15b, mmu-mir-598, mmu-mir-346, mmu-mir-101a,
mmu-mir-98, mmu-mir-193b, mmu-mir-107, mmu-mir-146b
